Relations of Homo sapiens VCL in curated interaction databases, through Pathway Commons

VCL interacts with ABCC6 (BIND) [PMID 15163412]; ABI2 (IntAct/BioGRID/HPRD) [PMID 16189514, 29892012]; ACTA1 (IntAct/HPRD) [PMID 7816144, 19523901]; ACTB (BioGRID) [PMID 34079125]; ACTC1 (BIND/BioGRID) [PMID 15163412, 30890647]; ACTG1 (BIND/IntAct/BioGRID/HPRD) [PMID 9535896, 15163412, 26496610]; ACTN1 (BioGRID/HPRD) [PMID 9535896, 15988023, 35831314]; ACTN2 (HPRD) [PMID 11724819]; ACTN4 (BIND/HPRD) [PMID 11724819, 15988023]; ACTR2 (HPRD) [PMID 12473693]; ACTR3 (HPRD) [PMID 12473693]; AGR2 (BioGRID) [PMID 30575818]; AHCY (IntAct) [PMID 28877994]; ALMS1 (BioGRID) [PMID 34079125]; ANXA2 (BIND) [PMID 15163412]; AP3M1 (IntAct/BioGRID) [PMID 26496610]; ARF4 (BioGRID) [PMID 35831314]; ARFGAP2 (BioGRID) [PMID 34079125]; ARFGEF1 (BIND) [PMID 15163412]; ARHGAP17 (BioGRID) [PMID 35271311]; ARHGAP24 (BioGRID) [PMID 36168627]; ARMC5 (BioGRID) [PMID 35687106]; ARPC2 (IntAct) [PMID 12473693]; ASB7 (BioGRID) [PMID 24337577]; ASCC2 (IntAct/BioGRID) [PMID 26496610].
VCL interacts with ASNS (BioGRID) [PMID 22863883]; ATP5F1B (BIND) [PMID 15163412]; ATP6V1A (BioGRID) [PMID 22939629]; AURKA (BioGRID) [PMID 32989298]; AVEN (BIND) [PMID 15163412]; B2M (BIND) [PMID 15163412]; BAG4 (BIND) [PMID 15163412]; BAP1 (BioGRID) [PMID 35446349]; BCAR1 (IntAct/BioGRID) [PMID 11577104, 32296183, 34079125, 35831314]; BICD2 (BioGRID) [PMID 28718761]; BIRC3 (BioGRID) [PMID 30948266]; BIRC6 (BIND/IntAct/BioGRID) [PMID 15163412, 23414517]; BRCA1 (BioGRID) [PMID 26831064, 35271311]; BRME1 (IntAct/BioGRID/HPRD) [PMID 16189514]; BUB1B (BioGRID) [PMID 34079125]; C9orf72 (BioGRID) [PMID 34079125]; CALML5 (BIND) [PMID 15163412]; CAPZB (IntAct/BioGRID) [PMID 26496610]; CAV1 (IntAct/BioGRID) [PMID 31980649]; CBLL1 (IntAct/BioGRID) [PMID 36266428]; CBX2 (BIND) [PMID 15163412]; CCNF (BioGRID) [PMID 36114006]; CCP110 (BioGRID) [PMID 34079125]; CD274 (BioGRID) [PMID 32941674]; CDCA5 (IntAct/BioGRID) [PMID 26496610].
VCL interacts with CDH1 (BioGRID/HPRD) [PMID 9405455, 9535896, 25468996, 35831314]; CDH5 (BioGRID) [PMID 26923917]; CDK2 (BioGRID) [PMID 21319273]; CEP192 (BioGRID) [PMID 34079125]; CEP85 (BioGRID) [PMID 34079125]; CEP97 (BioGRID) [PMID 34079125]; CFTR (IntAct/BioGRID) [PMID 26618866, 29924966, 36012204]; CHMP4C (BioGRID) [PMID 31586073]; CIP2A (BioGRID) [PMID 34079125]; CIRBP (BIND) [PMID 15163412]; CKAP4 (BIND) [PMID 15163412]; CLASP1 (BioGRID) [PMID 34079125]; CLMN (BioGRID) [PMID 34079125]; CLTA (BioGRID) [PMID 34079125, 35271311]; CLTC (BioGRID/HPRD) [PMID 8276759]; COL8A1 (BIND) [PMID 15163412]; CORO2B (BioGRID/HPRD) [PMID 10224093]; CRMP1 (BioGRID) [PMID 34079125]; CRYBG3 (BioGRID) [PMID 34079125]; CSAG1 (IntAct) [PMID 32761762]; CSAG2 (IntAct) [PMID 32761762]; CSAG3 (IntAct) [PMID 32761762]; CTNNA1 (IntAct/DIP/BioGRID/HPRD) [PMID 9700171, 23292143, 26496610, 34079125, 35271311]; CTNNB1 (BioGRID) [PMID 9405455, 22720799, 27684187, 35831314]; CTPS1 (BioGRID) [PMID 22863883].
VCL interacts with CTTN (IntAct) [PMID 28877994]; CUL4A (BioGRID) [PMID 32235678]; CYCS (BIND) [PMID 15163412]; DAG1 (BioGRID) [PMID 18341635]; DCAF15 (BioGRID) [PMID 31452512]; DCP1B (BioGRID) [PMID 34079125]; DCPS (BioGRID) [PMID 22863883]; DCT (BIND) [PMID 15163412]; DDX1 (BIND) [PMID 15163412]; DDX3X (BIND) [PMID 15163412]; DDX46 (BIND) [PMID 15163412]; DIS3L2 (BIND) [PMID 15163412]; DNAJA2 (BioGRID) [PMID 34079125]; DNAJC5 (BioGRID) [PMID 22939629]; DNMBP (BioGRID) [PMID 34079125]; DST (BioGRID) [PMID 34079125]; DUSP28 (BioGRID) [PMID 28675297]; ECHS1 (BioGRID) [PMID 22863883]; EDC4 (BioGRID) [PMID 34079125]; EEF1A1 (BIND) [PMID 15163412]; EIF3F (BIND) [PMID 15163412]; EIF4E (BIND) [PMID 15163412]; EIF5 (BioGRID) [PMID 22863883]; ENAH (BioGRID) [PMID 34079125]; ENOX2 (BioGRID) [PMID 32296183].
VCL interacts with EPB41L5 (BioGRID) [PMID 34079125]; ERP44 (BioGRID) [PMID 22863883]; ESR2 (BioGRID) [PMID 29509190]; EWSR1 (BioGRID) [PMID 24999758]; EZH2 (BioGRID) [PMID 36517590]; FBF1 (IntAct/BioGRID) [PMID 26638075]; FBXO30 (BioGRID) [PMID 34079125]; FEN1 (BIND) [PMID 15163412]; FERMT2 (BioGRID) [PMID 22863883, 26344197]; FGFR1 (IntAct/BioGRID) [PMID 35384245]; FGFR4 (IntAct/BioGRID) [PMID 35384245]; FN1 (BIND/IntAct/BioGRID) [PMID 15163412, 19738201]; FOCAD (BIND/BioGRID) [PMID 15163412, 22427331]; FOXO1 (BioGRID) [PMID 34079125]; FUCA1 (BIND) [PMID 15163412]; FUS (BIND/IntAct) [PMID 15163412, 32814053]; FXR1 (BIND) [PMID 15163412]; G3BP1 (BIND) [PMID 15163412]; G6PD (BioGRID) [PMID 22863883]; GALK1 (BioGRID) [PMID 35831314]; GAPDH (BIND) [PMID 15163412]; GBF1 (BioGRID) [PMID 31519766, 34079125]; GGA3 (BioGRID) [PMID 34079125]; GINS3 (BioGRID) [PMID 22863883]; GKAP1 (IntAct/BioGRID) [PMID 26496610].
VCL interacts with GNAI3 (BioGRID) [PMID 22863883]; GNPNAT1 (BioGRID) [PMID 35831314]; GSK3A (BioGRID) [PMID 36779422]; GSK3B (BioGRID) [PMID 30711629, 36779422]; GSN (BioGRID/HPRD) [PMID 11577104]; GSS (BioGRID) [PMID 22863883]; H1-5 (IntAct/BioGRID) [PMID 30021884]; H2BC12 (BIND) [PMID 15163412]; HADHB (BIND) [PMID 15163412]; HAUS1 (BioGRID) [PMID 34079125]; HAUS3 (BioGRID) [PMID 34079125]; HAUS5 (BioGRID) [PMID 34079125]; HAUS8 (BioGRID) [PMID 34079125]; HDAC2 (BioGRID) [PMID 30737378]; HGS (BioGRID) [PMID 34079125]; HIVEP1 (BIND) [PMID 15163412]; HNRNPCL1 (BioGRID) [PMID 34079125]; HNRNPDL (BIND) [PMID 15163412]; HNRNPH1 (BIND) [PMID 15163412]; HNRNPH3 (BIND) [PMID 15163412]; HNRNPK (BIND) [PMID 15163412]; HSD17B10 (IntAct/BioGRID) [PMID 29128334]; HSPA5 (BioGRID) [PMID 22863883]; HSPA8 (BIND/BioGRID) [PMID 15163412, 32687490]; HSPA9 (BioGRID) [PMID 22863883].
VCL interacts with HSPBP1 (BioGRID) [PMID 35271311]; HSPE1 (BIND) [PMID 15163412]; HTRA4 (IntAct/BioGRID) [PMID 31470122]; IKBIP (BIND) [PMID 15163412]; INPPL1 (BioGRID) [PMID 35271311]; ISOC1 (BioGRID) [PMID 22863883]; ITGA4 (BioGRID) [PMID 22623428]; ITGA5 (BioGRID) [PMID 18056416]; ITGB1 (BioGRID) [PMID 22939629]; JUP (BioGRID) [PMID 35831314]; KANSL1 (BIND) [PMID 15163412]; KCTD9 (BioGRID) [PMID 36055981]; KDR (BioGRID) [PMID 12820653]; KHDRBS1 (BIND) [PMID 15163412]; KIAA1671 (BioGRID) [PMID 34079125]; KIDINS220 (BioGRID) [PMID 34079125]; KIF11 (BioGRID) [PMID 34079125]; KIF14 (BioGRID) [PMID 31586073]; KNL1 (BioGRID) [PMID 34079125]; LAP3 (BIND) [PMID 15163412]; LDHA (BIND) [PMID 15163412]; LETM2 (BIND) [PMID 15163412]; LGALS1 (BIND) [PMID 15163412]; LGALS3BP (BIND) [PMID 15163412]; LGALS9 (BioGRID) [PMID 31995728].
VCL interacts with LIMA1 (IntAct/BioGRID) [PMID 26496610]; LIMD1 (BioGRID) [PMID 34079125]; LINC01554 (BioGRID) [PMID 30809309]; LLGL1 (BioGRID) [PMID 35271311]; LOXL2 (BioGRID) [PMID 31409639]; LPP (BioGRID) [PMID 34079125]; LPXN (IntAct/BioGRID) [PMID 21516116, 32296183]; LRP1 (BIND) [PMID 15163412]; LRPAP1 (BIND) [PMID 15163412]; LRRC59 (BIND) [PMID 15163412]; LRRC61 (BioGRID) [PMID 33957083]; LRRK2 (IntAct) [PMID 31046837]; LRRN2 (BIND) [PMID 15163412]; MACF1 (BioGRID) [PMID 34079125]; MAPT (IntAct) [PMID 35063084]; MIF (BIND) [PMID 15163412]; MKNK2 (IntAct/BioGRID) [PMID 26496610]; MOB3C (BioGRID) [PMID 37536630]; MORC1 (BIND) [PMID 15163412]; MPDZ (IntAct/BioGRID) [PMID 26496610]; MRTFA (BioGRID) [PMID 34079125]; MSN (BioGRID) [PMID 22863883, 34079125]; MST1R (IntAct/BioGRID) [PMID 35384245]; MYC (BioGRID) [PMID 29467282, 35013218, 36424410]; MYH9 (BIND) [PMID 15163412].
VCL interacts with MYL6 (BIND) [PMID 15163412]; MYO1C (IntAct/BioGRID) [PMID 26496610]; N4BP2 (BioGRID) [PMID 34079125]; NAA40 (BioGRID) [PMID 33916271]; NAPA (IntAct) [PMID 28877994]; NAPG (IntAct) [PMID 28877994]; NAV1 (BioGRID) [PMID 34079125]; NBEA (BIND) [PMID 15163412]; NDC80 (BioGRID) [PMID 34079125]; NDEL1 (IntAct/DIP) [PMID 19492042]; NEBL (IntAct/BioGRID) [PMID 32296183]; NHLRC2 (BioGRID) [PMID 31594818]; NME2 (BIND) [PMID 15163412]; NONO (BIND) [PMID 15163412]; NRAP (BioGRID/HPRD) [PMID 10320340]; NTRK1 (BioGRID) [PMID 25921289]; NUBP2 (BioGRID) [PMID 34079125]; NUDT21 (BIND) [PMID 15163412]; NUP88 (BioGRID) [PMID 34079125]; OLFM3 (BIND) [PMID 15163412]; OPTN (IntAct) [PMID 32814053]; PABPC1 (BIND) [PMID 15163412]; PAK4 (BioGRID) [PMID 26598620]; PASK (BioGRID) [PMID 34079125]; PDCD10 (BioGRID) [PMID 22863883].
VCL interacts with PDHA1 (BioGRID) [PMID 22863883]; PDIA3 (BIND) [PMID 15163412]; PDIA4 (BioGRID) [PMID 22863883]; PEAK1 (BioGRID) [PMID 34079125]; PFAS (BioGRID) [PMID 22863883]; PFN1 (BIND/BioGRID) [PMID 15163412, 34079125]; PGAM2 (BIND) [PMID 15163412]; PGM5 (BioGRID) [PMID 22939629]; PHAF1 (BioGRID) [PMID 34079125]; PHGDH (IntAct) [PMID 28877994]; PHIP (BioGRID) [PMID 32273388]; PICALM (BioGRID) [PMID 26344197]; PINK1 (BioGRID) [PMID 31300519]; PKD1 (HPRD) [PMID 11113628]; PLEKHA5 (BioGRID) [PMID 34079125]; PLEKHA7 (IntAct) [PMID 28877994]; POMP (IntAct/BioGRID) [PMID 23414517]; PPHLN1 (IntAct/BioGRID) [PMID 26496610]; PPP1R2 (BioGRID) [PMID 22863883]; PPP2R3A (BioGRID) [PMID 34079125]; PPP5C (BioGRID) [PMID 22863883]; PRC1 (BioGRID) [PMID 31586073]; PRKCA (HPRD) [PMID 11741957]; PRKN (BIND/IntAct/BioGRID) [PMID 15163412, 32814053, 35509820]; PRMT3 (BIND) [PMID 15163412].
VCL interacts with PRPF40A (BIND/IntAct/BioGRID/HPRD) [PMID 15231748]; PRRG2 (BIND) [PMID 15163412]; PSMA2 (BIND) [PMID 15163412]; PSMB1 (BIND) [PMID 15163412]; PSME1 (IntAct/BioGRID/HPRD) [PMID 16169070]; PTK2 (BIND/BioGRID/HPRD) [PMID 10545505, 35831314]; PTPN12 (BioGRID) [PMID 34079125]; PTPN23 (BioGRID) [PMID 34079125]; PXN (IntAct/DIP/BioGRID/HPRD) [PMID 7534286, 7566975, 8922390, 9054445, 10330411, 19492042 and 5 more]; RACK1 (BIND) [PMID 15163412]; RAP1GDS1 (BioGRID) [PMID 22863883]; RAVER1 (IntAct/DIP/HPRD) [PMID 11724819, 19523901]; RBM15 (BioGRID) [PMID 34079125]; RBM26 (IntAct/BioGRID) [PMID 26496610]; RBM3 (BIND) [PMID 15163412]; RC3H2 (BioGRID) [PMID 34079125]; RCC2 (BioGRID) [PMID 35271311]; RIGI (BioGRID) [PMID 32513696]; RILP (IntAct) [PMID 25500191]; RIT2 (BIND) [PMID 15163412]; RPAP2 (BioGRID) [PMID 35271311]; RPN1 (IntAct) [PMID 28877994]; RPRD1B (IntAct) [PMID 28877994]; RPS19 (BIND) [PMID 15163412]; RPS20 (BIND) [PMID 15163412].
VCL interacts with RPS21 (BIND) [PMID 15163412]; RPS24 (BIND) [PMID 15163412]; RPS27A (IntAct/BioGRID) [PMID 26496610]; RPSA (BIND/IntAct) [PMID 15163412, 28877994]; RRBP1 (IntAct) [PMID 28877994]; RSPRY1 (IntAct) [PMID 28877994]; RTCB (BIND) [PMID 15163412]; RTRAF (BIND) [PMID 15163412]; RUFY1 (BioGRID) [PMID 34079125]; S100A13 (BIND) [PMID 15163412]; SAFB (IntAct) [PMID 28877994]; SAPCD2 (IntAct/BioGRID) [PMID 32296183]; SCAF4 (BioGRID) [PMID 22939629]; SCFD1 (BIND) [PMID 15163412]; SDC4 (IntAct) [PMID 28877994]; SDHAF2 (BioGRID) [PMID 22939629]; SEC13 (IntAct) [PMID 28877994]; SEC16A (IntAct/BioGRID) [PMID 26496610]; SEC23A (IntAct) [PMID 28877994]; SEC23B (IntAct) [PMID 28877994]; SEC24A (BIND) [PMID 15163412]; SEC24C (IntAct) [PMID 28877994]; SEH1L (IntAct) [PMID 28877994]; SEL1L3 (BIND) [PMID 15163412]; SELE (BioGRID/HPRD) [PMID 8609175].
VCL interacts with SEMA7A (IntAct) [PMID 28877994]; SEPHS1 (IntAct) [PMID 28877994]; SEPTIN2 (IntAct) [PMID 28877994]; SEPTIN7 (IntAct) [PMID 28877994]; SERPINH1 (BIND/IntAct) [PMID 15163412, 28877994]; SET (IntAct) [PMID 28877994]; SETD1A (IntAct) [PMID 28877994]; SF1 (IntAct) [PMID 28877994]; SFN (BioGRID) [PMID 22863883]; SFPQ (BIND/IntAct) [PMID 15163412, 28877994]; SGF29 (IntAct) [PMID 28877994]; SGTA (IntAct) [PMID 28877994]; SH3GL1 (IntAct/BioGRID) [PMID 28877994, 34079125]; SH3KBP1 (IntAct) [PMID 28877994]; SHKBP1 (IntAct) [PMID 28877994]; SIPA1L2 (BioGRID) [PMID 34079125]; SIPA1L3 (IntAct) [PMID 28877994]; SIRT7 (BioGRID) [PMID 22586326]; SKA1 (BioGRID) [PMID 34079125]; SLBP (IntAct) [PMID 28877994]; SLC16A5 (BIND) [PMID 15163412]; SLC25A1 (BIND) [PMID 15163412]; SLC25A5 (BIND) [PMID 15163412]; SLFN11 (BioGRID) [PMID 33536335]; SMCR8 (BioGRID) [PMID 34079125].
VCL interacts with SMN1 (IntAct) [PMID 28877994]; SMN2 (IntAct) [PMID 28877994]; SMTN (IntAct) [PMID 28877994]; SNAP91 (BioGRID) [PMID 33961781]; SNRNP70 (IntAct) [PMID 28877994]; SNRPA (BIND) [PMID 15163412]; SNRPB (BIND) [PMID 15163412]; SNRPE (BIND) [PMID 15163412]; SNRPF (BIND/BioGRID) [PMID 15163412, 22863883]; SNRPG (BIND) [PMID 15163412]; SNW1 (IntAct) [PMID 28877994]; SNX9 (IntAct) [PMID 28877994]; SORBS1 (IntAct/BioGRID/HPRD) [PMID 10085297, 12765336, 28877994, 34079125]; SORBS2 (IntAct/BioGRID/HPRD) [PMID 10521485, 28877994]; SORBS3 (IntAct/BioGRID) [PMID 32296183, 34079125]; SPC24 (BioGRID) [PMID 34079125]; SPINT1 (IntAct) [PMID 28877994]; SPTAN1 (IntAct/BioGRID) [PMID 26496610, 28877994]; SPTBN1 (IntAct) [PMID 28877994]; SQSTM1 (IntAct) [PMID 28877994]; SRA1 (BioGRID) [PMID 35831314]; SRC (IntAct/BioGRID/HPRD) [PMID 15229287, 28877994, 35831314]; SRRM2 (IntAct) [PMID 28877994]; SRRT (IntAct) [PMID 28877994]; SSR1 (IntAct) [PMID 28877994].
VCL interacts with SSU72 (BioGRID) [PMID 22939629]; STAU1 (BioGRID) [PMID 36232890]; STK24 (BioGRID) [PMID 22863883]; STOML2 (IntAct) [PMID 28877994]; STON2 (IntAct) [PMID 28877994]; STX3 (BIND) [PMID 15163412]; SVIL (BioGRID) [PMID 22939629]; SYNE1 (BIND) [PMID 15163412]; SYNJ1 (BioGRID) [PMID 34079125]; TAF15 (BIND) [PMID 15163412]; TANC1 (BIND/BioGRID) [PMID 15163412, 34079125]; TBCB (BioGRID) [PMID 22863883]; TBK1 (BioGRID) [PMID 37506885]; TEKT1 (IntAct/BioGRID) [PMID 25416956]; TFRC (BIND) [PMID 15163412]; TGFB1I1 (BioGRID) [PMID 9858471]; TJP1 (BioGRID) [PMID 34079125]; TLN1 (BIND/IntAct/BioGRID/HPRD) [PMID 15070891, 15163412, 18056416, 26496610, 26923917, 35271311 and 1 more]; TNKS1BP1 (BioGRID) [PMID 34079125]; TNRC6C (BioGRID) [PMID 34079125]; TOGARAM1 (BIND) [PMID 15163412]; TPI1 (BioGRID) [PMID 22939629]; TRIM14 (BioGRID) [PMID 29053956]; TRIM15 (BioGRID) [PMID 25450970]; TRIM25 (BioGRID) [PMID 29117863].
VCL interacts with TRIM33 (BioGRID) [PMID 36261009]; TRIM67 (BioGRID) [PMID 36215168]; TRIP6 (IntAct/BioGRID/HPRD) [PMID 16189514, 21516116, 34079125]; TTC21B (IntAct/BioGRID) [PMID 27173435]; TTK (BioGRID) [PMID 34079125]; TUBA1A (BioGRID) [PMID 18341635]; TUBB3 (BioGRID) [PMID 22863883]; TUBB4B (BIND) [PMID 15163412]; TVP23C (BIND) [PMID 15163412]; TXNL1 (BioGRID) [PMID 22939629]; U2AF1 (BIND) [PMID 15163412]; U2AF2 (BIND) [PMID 15163412]; UBA3 (BioGRID) [PMID 22939629]; UBAP2L (BIND) [PMID 15163412]; UBC (BIND) [PMID 15163412]; UBE2N (IntAct/BioGRID) [PMID 27173435]; UBFD1 (BioGRID) [PMID 22863883]; UBR1 (BioGRID) [PMID 22939629]; UFC1 (BioGRID) [PMID 22939629]; UNK (BioGRID) [PMID 25737280]; URM1 (BioGRID) [PMID 22939629]; USO1 (BioGRID) [PMID 22939629]; VAPB (BioGRID) [PMID 22939629]; VASP (BioGRID/HPRD) [PMID 10882740, 21451103, 34079125]; VCAM1 (IntAct/BioGRID) [PMID 19738201, 22623428].
VCL interacts with VCP (BioGRID) [PMID 23383273, 29540532]; VIM (BIND) [PMID 15163412]; VIRMA (BioGRID) [PMID 29507755]; VSX1 (IntAct/BioGRID) [PMID 35140242]; WDTC1 (BIND) [PMID 15163412]; WNK1 (BioGRID) [PMID 34079125]; XPO1 (BioGRID) [PMID 22863883]; YWHAE (BioGRID) [PMID 22863883]; YWHAG (BioGRID) [PMID 22863883]; YWHAH (BioGRID) [PMID 22863883]; YWHAQ (BioGRID) [PMID 22863883]; YWHAZ (IntAct/BioGRID) [PMID 15161933, 22863883]; ZC3HAV1L (BioGRID) [PMID 22939629]; ZFYVE16 (BioGRID) [PMID 34079125]; ZRANB1 (BioGRID) [PMID 35944360]; ZYX (BioGRID) [PMID 34079125].
VCL is in a complex with ACTN1 (CORUM) [PMID 11113628]; BCAR1 (CORUM) [PMID 11113628]; CDH1 (CORUM) [PMID 11113628]; CTNNB1 (CORUM) [PMID 11113628]; JUP (CORUM) [PMID 11113628]; PKD1 (CORUM) [PMID 11113628]; PTK2 (CORUM) [PMID 11113628, 29069646]; PXN (CORUM) [PMID 11113628]; SRC (CORUM) [PMID 11113628]; THSD1 (CORUM) [PMID 29069646]; TLN1 (IntAct/CORUM) [PMID 11113628, 14681455, 18056416, 29045864, 29069646].